# chemical compound accumulation: increased (glutathione)

Organism: Saccharomyces cerevisiae S288C
Source: Saccharomyces Genome Database phenotype annotations

Genes whose perturbation gives this phenotype (14):
- YIH1 (Yih1p): null, classical genetics, YPD (72 h) PMID:21601516
- CHC1 (clathrin heavy chain): null, classical genetics, YPD (72 h) PMID:21601516
- RTS1 (protein phosphatase 2A regulatory subunit RTS1): null, classical genetics, YPD (72 h) PMID:21601516
- GSH1 (glutamate--cysteine ligase): overexpression, classical genetics PMID:21601516
- CYS4 (cystathionine beta-synthase CYS4): overexpression, classical genetics PMID:21601516
- FRM2 (type II nitroreductase): null, classical genetics PMID:19904831
- UBP6 (ubiquitin-specific protease UBP6): null, classical genetics, YPD (72 h) PMID:21601516
- TLD1 (triglyceride-associated lipolysis regulator TLD1): overexpression, classical genetics, elevated glutathione levels relative to wt cells PMID:32295440; overexpression, classical genetics, amphotericin B (0.3µg/ml), elevated glutathione levels accumulate relative to wt in AmB treated cells PMID:32295440; overexpression, classical genetics, hydrogen peroxide (3mM), elevated glutathione levels accumulate relative to wt in H2O2 treated cells PMID:32295440
- DEF1 (DNA damage-responsive RNA polymerase-degradation factor DEF1): null, classical genetics, YPD (72 h) PMID:21601516; overexpression, classical genetics PMID:21601516
- ZWF1 (glucose-6-phosphate dehydrogenase): null, classical genetics, glucose-containing, increased levels of glutathione in the null mutant compared to wt after 12 hours in glucose-containi PMID:39273244
- SIT4 (type 2A-related serine/threonine-protein phosphatase SIT4): conditional, classical genetics, permissive temperature (25°C) PMID:18357452
- CST6 (Cst6p): null, classical genetics, YPD (72 h) PMID:21601516
- DDC1 (Ddc1p): null, classical genetics, YPD (72 h) PMID:21601516
- PEP12 (SNAP receptor PEP12): null, classical genetics, YPD (72 h) PMID:21601516

Parent terms: is a chemical compound accumulation: increased
